Organism: Homo sapiens
Source: Harmonizome dataset Reactome Pathways 2024
Set type: pathway
Association: protein-pathway associations from curated pathways
Measurement: association by literature curation

Genes (7):
BLOC1S6, CALR, CANX, GNL3, PBRM1, XK, ZNF384

Gene set: Virus Assembly and Release
Link: https://reactome.org/PathwayBrowser/#/R-HSA-168268
